IGF1R
Homo sapiens, Harmonizome dataset Kinase Library Tyrosine Kinome Atlas

insulin-like growth factor 1 receptor. This receptor binds insulin-like growth factor with a high affinity. It has tyrosine kinase activity. The insulin-like growth factor I receptor plays a critical role in transformation events. Cleavage of the precursor generates alpha and beta subunits. It is highly overexpressed in most malignant tissues where it functions as an anti-apoptotic agent by enhancing cell survival. Alternatively spliced transcript variants encoding distinct isoforms have been found for this gene. [provided by RefSeq, May 2014] (NCBI Entrez Gene Database, 3480)

Set type: kinase
Association: substrate-kinase associations from high-thorughput and low-thoroughput phosphoproteomics data
Measurement: protein expression by mass spectrometry

Genes (100):
N4BP3, PSMB4, SYNCRIP, MRPS27, SEC14L2, SEC14L3, LRBA, LSM14B, ABCC2, F5, NAALADL2, KCNN1, TRPC6, PDCD5, SLC12A5, ARHGAP30, GPATCH11, RCN2, TIMM44, THEMIS2, PPP2CA, ALOX5, VSTM4, IRS4, MCC,
PTPRA, PDS5B, TLK1, MND1, PTPN7, ZCCHC3, PLXDC2, SON, EIF3I, PDCD1, PTPRE, SIGLEC10, PARD6B, CKS1B, TNN, EIF1B, EIF1, KLRF2, LST1, MFAP1, GRAMD4, RABL6, TLK2, ZNF598, DYNC1LI2,
HDAC3, LURAP1L, SH2D1B, PIK3C2A, CHRM2, GCSAML, ROS1, DLG2, NYAP2, KCTD12, DNAJC13, DLG3, PPP2R5E, CLEC12B, VWA5A, MX2, DPF2, MYL12B, TRIOBP, ACE2, CD300LB, PM20D2, INPP4B, PELP1, DCTN4,
RNPS1, PPBP, LRP4, LYSMD2, NDUFB7, TRPV2, ARHGEF40, ITGA3, POLR2E, MCEMP1, EML4, SHROOM1, PSTPIP2, IL7R, MAGED2, CEP43, STAMBPL1, IPO8, ESYT2, LILRB1, CEP170B, IKZF3, CNOT9, MAGI1, PA2G4
